Organism: Rattus norvegicus
Source: Gene Ontology annotations
Aspect: biological process
Evidence codes: IDA direct assay; IEA electronic annotation; IEP expression pattern; ISO sequence orthology; ISS sequence or structural similarity

Genes annotated directly (8):
- Cav3 (caveolin 3): involved in, IEP PMID:15725944
- Cd4 (Cd4 molecule): involved in, IEP PMID:25678251
- Cdk4 (cyclin-dependent kinase 4): acts upstream of or within, ISO
- Plcb1 (phospholipase C beta 1): involved in, IDA PMID:11377826
- Ppargc1a (PPARG coactivator 1 alpha): involved in, IEP PMID:17516843
- Serpine1 (serpin family E member 1): involved in, IEP PMID:15961275
- Zc3h12a (zinc finger CCCH type containing 12A): involved in, ISS; IEA; ISO
- Zfp683 (zinc finger protein 683): involved in, ISO

GO term: cellular response to ionomycin
Any process that results in a change in state or activity of a cell (in terms of movement, secretion, enzyme production, gene expression, etc.) as a result of an ionomycin stimulus.
Identifier: GO:1904637
Parent terms: is a cellular response to ether; is a cellular response to fatty acid; is a response to ionomycin
